Compound: N-(QUINOLIN-8-YL)METHANESULFONAMIDE
Species: Homo sapiens
Database: Probes & Drugs

Targets (6):
- AMPC: biochemical pActivity 4.6
- FFP: biochemical pActivity 4.2
- GLO1 (glyoxalase I): biochemical pActivity 4.73
- GUSB (glucuronidase beta): biochemical pActivity 4.31
- HTT (huntingtin): biochemical pActivity 5.25
- RORC (RAR related orphan receptor C): biochemical pActivity 5.15
